# Spermine NONOate

Organism: Homo sapiens
Source: Probes & Drugs

Targets (4):
- ALOX15 (arachidonate 15-lipoxygenase): biochemical pActivity 4.9
- KMT2A (lysine methyltransferase 2A): biochemical pActivity 4.4
- MEN1 (menin 1): biochemical pActivity 4.4
- TSHR (thyroid stimulating hormone receptor): biochemical pActivity 4.4
